Set: metanephric distal convoluted tubule development
Species: Homo sapiens
Database: Harmonizome dataset GO Biological Process Annotations 2025
Description: The process whose specific outcome is the progression of the metanephric distal convoluted tubule over time, from its formation to the mature structure. The metanephric distal convoluted tubule is the first segment of the metanephric nephron lying just downstream from the loop of Henle, immediately after the macula densa. Among other functions, in humans it is responsible for the reabsorption of about 5% of filtered sodium via the thiazide-sensitive Na-Cl symporter. (Gene Ontology, GO_0072221)
Link: http://amigo.geneontology.org/amigo/term/GO:0072221
Set type: biological process
Association: gene-biological process associations from curated gene annotations
Measurement: association by literature curation

Genes (3):
- PAX8 (paired box 8)
- PAX2 (paired box 2)
- POU3F3 (POU class 3 homeobox 3)
